GO term: eukaryotic 48S preinitiation complex
Species: Dictyostelium discoideum
Database: Gene Ontology annotations
Description: The protein-ribosome-tRNA complex that has just recognized the start codon of a capped mRNA. It is composed of the small ribosomal subunit, eukaryote initiation factors (eIF) eIF3 complex, eIF1, eIF1A, eIF2-GDP, eIF4 complex and initiatior-methionine-tRNA. Recognition of the start codon triggers downstream steps in the pathway, including eIF1 dissociation; Pi release from eIF2; and conversion to the closed, scanning-arrested conformation of the PIC.
Identifier: GO:0033290
Synonyms: eukaryotic 48S pre-initiation complex
Parent terms: is a cytosolic translation preinitiation complex
Aspect: cellular component
Evidence codes: IBA biological aspect of ancestor; IEA electronic annotation

Genes annotated directly (1):
- eIF2s1 (eIF-2 alpha): part of, IBA

Genes annotated directly: part of, IEA (13):
eIF3s1, eIF3s9, eIF3s8, eif3d, eIF3s4, eIF3s10, eIF3s2, eIF3s3, eIF3s12, DDB_G0287005, eIF3s5, eIF3s6, eIF3s6ip
